Organism: Mus musculus
Source: Mouse Genome Informatics, Mammalian Phenotype annotations of single-gene genotypes

Genes whose perturbation gives this phenotype (10):
- Prrc2b (proline-rich coiled-coil 2B): Prrc2b<tm1a(EUCOMM)Wtsi>/Prrc2b<tm1a(EUCOMM)Wtsi>
- Actn4 (actinin alpha 4): Actn4<tm1a(EUCOMM)Wtsi>/Actn4<tm1a(EUCOMM)Wtsi>
- D930028M14Rik (RIKEN cDNA D930028M14 gene): D930028M14Rik<tm1a(EUCOMM)Wtsi>/D930028M14Rik<tm1a(EUCOMM)Wtsi>
- Sh3pxd2a (SH3 and PX domains 2A): Sh3pxd2a<tm1b(EUCOMM)Wtsi>/Sh3pxd2a<tm1b(EUCOMM)Wtsi>
- Ltap1 (lipid transport auxiliary protein 1): 4933434E20Rik<tm1a(EUCOMM)Wtsi>/4933434E20Rik<tm1a(EUCOMM)Wtsi>
- H13 (histocompatibility 13): H13<tm1b(KOMP)Wtsi>/H13<tm1b(KOMP)Wtsi>
- Nsun2 (NOL1/NOP2/Sun domain family member 2): Nsun2<tm1a(EUCOMM)Wtsi>/Nsun2<tm1a(EUCOMM)Wtsi>
- Dbn1 (drebrin 1): Dbn1<tm1b(KOMP)Wtsi>/Dbn1<tm1b(KOMP)Wtsi>
- Gas1 (growth arrest specific 1): Gas1<tm1Fan>/Gas1<tm1Fan> PMID:17525797
- Chtop (chromatin target of PRMT1): Chtop<tm1a(EUCOMM)Wtsi>/Chtop<tm1a(EUCOMM)Wtsi>

Phenotype: absent hypoglossal canal
absence of the bony canal in the occipital bone through which the hypoglossal nerve emerges from the skull
Identifier: MP:0013826
Synonyms: absence of hypoglossal canal; absent anterior condylar canal; absent anterior condyloid foramen
Parent terms: is a abnormal hypoglossal canal morphology
